Organism: Xenopus tropicalis
Source: Gene Ontology annotations
Aspect: molecular function
Evidence codes: IBA biological aspect of ancestor; IEA electronic annotation

Genes annotated directly (2):
- ak3: enables, IEA; IBA
- ak4: enables, IEA

GO term: nucleoside triphosphate adenylate kinase activity
Catalysis of the reaction: nucleoside triphosphate + AMP = nucleoside diphosphate + ADP.
Identifier: GO:0046899
Synonyms: nucleoside triphosphate-adenosine monophosphate transphosphorylase activity; nucleoside-triphosphate-adenylate kinase activity
Parent terms: is a phosphotransferase activity, phosphate group as acceptor; is a nucleobase-containing compound kinase activity
